spermatic cord torsion
Mus musculus, Alliance of Genome Resources disease annotations

The twisting of the SPERMATIC CORD due to an anatomical abnormality that left the TESTIS mobile and dangling in the SCROTUM. The initial effect of testicular torsion is obstruction of venous return. Depending on the duration and degree of cord rotation, testicular symptoms range from EDEMA to interrupted arterial flow and testicular pain. If blood flow to testis is absent for 4 to 6 h, SPERMATOGENESIS may be permanently lost.

Identifier: DOID:11996
Synonyms: spermatic cord torsions; testicular torsion; testicular torsions; torsion of testicle; torsion of testicular cord; torsion of testis
Parent terms: is a testicular disease; is a male reproductive system disease
Evidence codes: IEA electronic annotation

Associated genes (2):
- Casp3 (caspase 3): marker via orthology, IEA based on Casp3 (Rno)
- Gpx3 (glutathione peroxidase 3): marker via orthology, IEA based on Gpx3 (Rno)
